HP_RENAL_FANCONI_SYNDROME
Homo sapiens, MSigDB 2026.2.Hs, Human Phenotype Ontology

Renal Fanconi syndrome. An inability of the tubules in the kidney to reabsorb small molecules, causing increased urinary loss of electrolytes (sodium, potassium, bicarbonate), minerals, glucose, amino acids, and water. [https://orcid.org/0000-0002-0736-9199]

Exact source: HP:0001994

Members (25):
- MT-TS1 (mitochondrially encoded tRNA serine 1 (UCN))
- SURF1 (SURF1 cytochrome c oxidase assembly factor)
- FASTKD2 (FASTK mitochondrial RNA regulator 2)
- FAH (fumarylacetoacetate hydrolase)
- OCRL (OCRL inositol polyphosphate-5-phosphatase)
- HNF1B (HNF1 homeobox B)
- CTNS (cystinosin, lysosomal cystine transporter)
- SLC12A3 (solute carrier family 12 member 3)
- COX6B1 (cytochrome c oxidase subunit 6B1)
- SCO1 (synthesis of cytochrome C oxidase 1)
- HNF4A (hepatocyte nuclear factor 4 alpha)
- COX15 (cytochrome c oxidase assembly factor COX15)
- COA8 (cytochrome c oxidase assembly factor 8)
- IVD (isovaleryl-CoA dehydrogenase)
- VIPAS39 (VPS33B interacting protein, apical-basolateral polarity regulator, spe-39 homolog)
- VPS33B (VPS33B late endosome and lysosome associated)
- MT-TN (mitochondrially encoded tRNA asparagine)
- POLRMT (RNA polymerase mitochondrial)
- SCO2 (synthesis of cytochrome C oxidase 2)
- BCS1L (BCS1 ubiquinol-cytochrome c reductase complex chaperone)
- CLCNKB (chloride voltage-gated channel Kb)
- PIGA (phosphatidylinositol glycan anchor biosynthesis class A)
- TACO1 (translational activator of cytochrome c oxidase I)
- COX10 (cytochrome c oxidase assembly factor heme A:farnesyltransferase COX10)
- RRM2B (ribonucleotide reductase regulatory TP53 inducible subunit M2B)
